# epithelioid sarcoma

Organism: Drosophila melanogaster
Source: Alliance of Genome Resources disease annotations
Evidence codes: IEA electronic annotation

A connective tissue cancer that is characterized by the presence of epithelioid cells forming nodular patterns and has material basis in mesenchymal tissue.

Associated genes (1):
- Snr1 (Snf5-related 1): marker via orthology, IEA based on SMARCB1 (Hsa)

Identifier: DOID:6193
Synonyms: epithelioid cell sarcoma; epithelioid sarcomas
Parent terms: is a sarcoma; is a connective tissue cancer; is a mesenchymal cell neoplasm
